# regulation of cell cycle phase transition (GO:1901987)

Organism: Caenorhabditis elegans
Source: WormEnrichr library Coexpression Predicted GO Biological Process 2018
Set type: genes predicted for the term from their co-expression with genes already linked to it

Genes (52):
arx-6 brc-1 C56E6.2 cdc-14 cdl-1 cdt-1 cebp-2 ced-4 ceh-27 ceh-38 csc-1 csn-5 cya-1 cyk-4 dpff-1 dscc-1 ekl-4 elof-1 F54E7.9 flh-2 hcp-6 hel-1 his-72 hlh-14 hmg-1.1
hpl-1 knl-3 let-418 let-607 lin-40 lin-54 madf-2 mbk-2 mes-4 mrg-1 nfyb-1 pbrm-1 pen-2 pig-1 pola-1 sam-4 scc-1 scc-3 sex-1 spdl-1 sys-1 tipn-1 top-1 unc-59 unc-61
wrm-1 Y54E10A.10
